# riboflavin kinase activity

Organism: Escherichia coli K-12
Source: Gene Ontology annotations
Aspect: molecular function
Evidence codes: IBA biological aspect of ancestor; IEA electronic annotation; IGI genetic interaction; ISS sequence or structural similarity

Catalysis of the reaction: ATP + riboflavin = ADP + FMN + 2 H+.

Genes annotated directly (1):
- ribF (bifunctional riboflavin kinase/FMN adenylyltransferase): enables, IGI with UniProtKB:P54575 PMID:9473052; IEA; ISS; IBA

Identifier: GO:0008531
Parent terms: is a kinase activity; is a phosphotransferase activity, alcohol group as acceptor
